Organism: Homo sapiens
Source: Enrichr library PFOCR Pathways 2023
Set type: genes read from a pathway figure of a published paper
Resource: https://pfocr.wikipathways.org/

Genes (11):
MMP13, DDR2, SOX9, NGF, RUNX2, JAK2, COL10A1, HIF1A, CCN2, COL2A1, DIO2

Gene list: PMC5867295 F5
Study: PMC5867295
